GOBP_POSITIVE_REGULATION_OF_SKELETAL_MUSCLE_TISSUE_REGENERATION
Homo sapiens, MSigDB 2026.2.Hs, GO biological process

positive regulation of skeletal muscle tissue regeneration

Exact source: GO:0043415

Members (6):
MAPK1, PPARD, CAPN3, CD36, IGF1, SOX15
